# ZFHX2 (zinc finger homeobox 2) (part 3 of 3)

Organism: Homo sapiens
Source: GTRD 20.06
Method: at least one ChIP-seq meta-cluster of the factor in the promoter, -1000 to +100 bp from the transcription start site

Bound genes, continued:
CCR1, SEMA7A, RAD17, ENSG00000252410, ENSG00000274020, LINC02009, LINC01816, APOBEC3D, MYO19, WDR73, MAP4K3-DT, PPP3CB, CPM, ENSG00000219993, ELL, ENSG00000227775, TLCD5, ZNF143-AS1, PRDM8, ENSG00000229334, PDGFRA, HOTAIRM1, SNORD46, HIPK2, PGK1,
SHANK2, XPO5, BCCIP, MPHOSPH6, AL121992.2, PSIP1, AP001062.2, ENSG00000236519, NAA38, GON4L, RAP1GAP, PTMS, NSFL1C, PGM1, PAXBP1, CDH4, ATF7, POLR2H, GGACT, BCL2L1, INTS12, RGS19, AC020656.1, GLI4, AP001970.1,
KIFC1, HRCT1, KCTD1, NALCN, RAC2, SIM2, RAB5A, ANKRD28, PDIA3, BABAM2, SEPTIN6, NAXD, EIF2AK3, KCTD2, HEXIM1, WSCD1, RAB2A, KCTD11, TCIRG1, ENSG00000203497, CNTNAP1, CATIP-AS2, PTGIR, APMAP, ENSG00000233038,
CCDC18, FAM169BP, ENSG00000251161, WFDC3, AL627171.1, STXBP6, CLCN6, ENSG00000267827, IQCM, LARP4, ENSG00000280440, NCKAP5L, ZSCAN18, OCSTAMP, ZNF324B, AL023693.1, MRPL1, KRT73, RBBP4, EIF3I, ANAPC4, BZW1, RAB11FIP4, SLC35A3, ADAMTS4,
STAP2, SDCBP2-AS1, XRRA1, ZNF322, SNAPC4, SLC27A3, ACSM1, LOC101928796, SH3YL1, ZNF778, TTC34, EFCAB7, DCLRE1C, GSPT1, PRDM5, RNF152, SF3B3, LOC105373346, RDH10, BRPF3, DCAF8-DT, AGAP3, NSG2, HMX3, RNU6-87P,
MIR4512, MACROD1, PTCH1, EIF2AK3-DT, LRRN2, SDHA, NKX2-5, ENSG00000256632, PNLDC1, SPPL2C, MIS18BP1, MERTK, ZNHIT1, CDC42EP4, PSMD7, ENSG00000272921, RRN3, CACNG4, HPCAL1, DUSP14, ENSG00000271949, TMX1, IFT74, MAGT1, RNASEL,
TAF4B, RFX3, ENSG00000231909, XNDC1N, NEK10, MICAL3, PITPNM2, FNIP2, CHML, SNCA-AS1, FBXO10, ARPC3, NEAT1, TNFAIP1, ERI3-IT1, LINC00877, IL6R-AS1, PSME3IP1, ENSG00000273129, ENSG00000272822, ZNF816, JOSD1, LOXL2, SDHAF4, ENSG00000232104,
TRPM4, HYCC2, KIRREL2, CCND3, RBBP5, MIR4799, B4GALNT1, GALNT18, POPDC3, BRK1, CEP63, ZNF703, KCND1, EDC3, ENSG00000272438, SIDT2, LINC02774, NACAD, ARHGAP29-AS1, MARK2, ENSG00000245322, PPM1H, ZNF862, LZTS3, IRF3,
POLA2, HLTF-AS1, RHOA, CEBPZ, ZNF271P, ENSG00000224086, WASHC2A, EPAS1, SNAPC2, RHPN2, KLHL31, ENSG00000280303, TSHZ2, EXOSC8, TNPO1, SMIM10L2B, ENSG00000224963, TRIM15, ABHD17A, UBAC1, C2orf42, CNTRL, ITGA3, MSRA, LRRC3B,
LOC100652758, NDUFA10, ENSG00000279283, FBXO21, IRAK4, TUT7, KLHL4, LINC02846, CRELD2, DOK1, MED13, SRPK1, RAB11A, STK35, ENSG00000280778, AC010201.2, CEP85, MED4, SIAH1, IGFBP2, PIDD1, ENSG00000261431, KLF3, AQP6, SUCO,
NFIA-AS2, ZNF543, CARHSP1, MTHFR, ENSG00000226819, SHMT2, ELMO2, FRAT2, NSUN4, ENSG00000280035, MRPL38, WDR17, RPGRIP1L, CALHM1, HAX1, GAL, B4GALT6, HTR7, ALDH3B2, LOC105369595, CDS1, FLT1, FRAS1, ACADSB, MCCC2,
DFFA, RPS24, DGKG, PPP1R21, ENSG00000231169, MSANTD2, TOB2, ATG4C, ENSG00000257966, TMEM14B-DT, GPR78, FAM20A, TNC, TSPOAP1-AS1, SLC43A1, AF106564.1, AC009812.1, CECR3, ASB6, DEGS1, GIT1, NEU2, SLC25A25, PSMC3IP, MAN2B2,
STRA6, C2CD4C, LRIG3, CACNG2, SLC28A2-AS1, NFIX, REEP5, SLC66A1, MEGF11, CDK11B, TM2D3, SLC12A4, AC093627.7, LINC01686, PCK2, TMCO4, ZIC2, KIAA0513, POLG-DT, TM7SF2, VPS13B-DT, TYSND1, TMT1B, NEK5, HEY1,
BLZF1, CHAMP1, EIF2B4, MCM8, ABCB10, JMJD4, DENND1A, CNNM4, UBE2Z, STT3B, RNPEP, ENSG00000260735, APBA2, CNKSR3, LINGO1, PDE6B, OSBPL10, GCDH, AC138393.3, ANGPTL2, ENSG00000269590, INPP5B, FUS, PPDPF, SDCBP2,
TASOR2, PIGX, MIER1, MAPRE2, TRMT11, ENSG00000260274, ENSG00000259280, RPL18P12, AL353771.1, SLC35C1, FOXC2, SEMA4C, DRC5, ENSG00000181222, ENSG00000231265, IL11, WDR36, AC015813.4, RNA5SP21, GDF5, RNA5SP531, ATRN, MOCS2, GLRX3, AXIN2,
KDSR, YBX1, ENSG00000273046, MYO1C, TNFRSF25, RTN4R, LINC03189, SLC6A13, ENSG00000249293, AC008641.1, PGBD2, DPYSL4, CEP131, ENSG00000197912, ENSG00000257622, UBE2H, AKAP17A, USB1, ENSG00000243993, ENSG00000278966, WDR44, MAML1, NUCB2, DNAH5-AS1, PRKAA1,
MTHFD1, LMNB1-DT, UGT8, ACP7, GABBR1, PTCHD4, SKA2, B4GAT1-DT, BLOC1S3, MFSD2B, AC023421.2, CNP, GNG10, SLC35F3, PDLIM4, MRPS16, MHENCR, WASF2, FXYD1, FAAP100, ENSG00000258072, MRPL36, NUDT19, CNN1, ARPC2,
ARV1, Y_RNA, SLC9D1, RRP1, ADCK2, TMLHE, KARS1, HS2ST1, TMEM74, SATB2, CEBPB, AC104506.1, LOC100507250, NUTF2, RGS20, DAPK3, AL354861.3, ENSG00000228265, HR, TFPI2, ENSG00000272734, FSTL3, PLEKHB2, NRG1, ENSG00000182912,
KCTD12, LYRM1, RN7SL688P, PDZD8, HMGXB3, MRPS33, MIA3, FNDC11, NIN, KCNK2, LAMTOR5, ABHD16A, CCNO, TMC6, PROX1, AL161772.1, ZNF611, LRRC3, RSRC1, LYSMD4, PGAP1, ZNF57, LINC00327, SIRT1, PRR5,
LAMC1, OSBPL5, FAM219A, CD63-AS1, ZNF852, PINX1, RAP1GAP2, AC073655.1, TCTN1, CRISPLD1, PRR36, ABCC3, ZNF747, TEX48, CABLES1, TIMM22, SNRNP25, NOL7, LRP1, MIDN, BICD2, GPN2, MRPS18A, CDR2, ARHGDIA,
ITGAM, NCMAP, SOWAHC, DPCD, VPS13B, RAB34, LINC00707, ENSG00000258010, ITIH5, VWA5B2, PPP4R1, MFGE8, RNU4-2, TJAP1, COL16A1, TRAPPC10, GFM1, GNPNAT1, PROZ, ENSG00000248587, AL590438.1, ENSG00000271741, PDZD7, ENSG00000255568, PPIA,
PNPLA1, SLITRK3, ARHGAP20, GATAD2A, TMCC1-DT, CRHR2, SSPOP, ENSG00000231920, PPP1CA, ENSG00000258633, SOD2, LIF-AS2, AXL, ITGB1, ENSG00000174840, PPIL6, STAMBPL1, PREP, CHMP1A, PTP4A1, GPC1, HIC1, AL008721.2, TRBV7-6, ENSG00000253582,
AL160291.1, UBN2, NARS1, TTC19, PCED1B, AKR1D1, ACER2, SMG1P5, AC092067.1, MICALL1, DYRK4, GRHPR, TCF7L1, ADHFE1, LOC105372132, CCDC78, ENSG00000262879, ARRB1, HSPH1, AGAP2-AS1, MATN1-AS1, AC010969.1, CMTR2, ZBTB35, CASKIN2,
SHOC2, ADSS1, LINC01852, ARHGAP44, ZFYVE21, LOC101928782, TGM1, CAMK2N1, AHCYP7, BLVRA, PHACTR2, TIAF1, ENSG00000204709, FAM199X, POP7, FAM86C1P, SOS1, ENSG00000215447, LINC01353, MYL9, TDRD10, PPOX, SPRING1, FOXG1, USP32,
LINC02219, LINC02709, ZNF497, HECTD4, LOC101929609, CTNNA1-AS1, RHOC, SLC25A23, VIPR1, ENSG00000261235, SOCS1, GPHRB, SCARA3, AC124067.4, DIAPH1, TMTC4, CLK4, SELENOW, CAP1, MIR33A, CCDC33, CPNE3, POU3F1, MTRR, SLFN13,
CFAP58, CEP192, CRTC1, NR1H3, ENSG00000245281, NPR1, MRPL57, TFAP2A, PRKCE, ENSG00000241990, CATSPER2P1, OTUD7B, TMEM120B, PHF14, AGA, ATP9B, MYO5A, DDI2, LOC115308161, TPSP2, STOML1, ANO2, HLA-DRB1, AC133550.3, CCNT2,
PTPRA, SOX21-AS1, RAPGEF6, WNT11, C9orf72, DUSP6, MYH9, NCOA4, FAABTP, FNDC3A, CYBC1, CD44-DT, SYS1-DBNDD2, ENSG00000279673, RTL8B, KIF22, LINC02870, IKZF3, RCAN1, CALY, AL138995.1, AC009292.2, STIL, PGAP2, HES2,
FBXO4, ENSG00000236008, C19orf12, NPHP3-AS1, LYSMD3, MIR6790, CDK4, MPDZ, MIAT, ESF1, RWDD3, FLYWCH1, ZSCAN30, KBTBD8, PRMT7, KLF5, RPS20P28, EIF4G2, DHRS13, ENSG00000234193, AP1B1, NR2F2, AC068025.1, ADAD2, SCAP,
MIR3143, PRKCA, STARD13, CLPP, ASF1A, EPHA5, MYO9B, AKAP8L, ZNF321P, ENSG00000170089, TRERF1, UCHL3, YBX3, ELK1, RIC3-DT, MRPL24, IFI6, ZNF687, FST, SSBP1, EGLN3, RASL10B, ACTN1-DT, BCAR1, HTT-AS,
STMN1, SRSF3, PRTG, ZBTB16, AC016773.1, MRPS27, WWTR1-AS1, ST13, ARL15, AC004817.3, ENSG00000259784, SLC4A7, FNTB, RARB, INVS, MAP1A, PGLYRP2, CDCA2, HSPB9, CFAP20, MAP3K20, TRAJ57, DCDC1, WHRN, EPCIP-AS1,
DYNLL2-DT, DMAC2L, NDUFV3, SULT1A2, AP003396.3, MIR4293, ENSG00000259269, LINC02851, COPRS, AL138831.1, FBXO11, AC004233.3, ENSG00000224321, ENSG00000274322, SEC24B, NFATC3, KHDC1, GTF2A2, AREG, ETS2, MBD1, ENSG00000259953, CPNE8, ZNF558, MRC2,
UBOX5-AS1, AGO3, PRPF31, CYGB, HRH1, FBLN1, SLC25A6, ENSG00000111850, FNDC5, AL158151.3, APOLTP, GID8, DBNDD2, ENOSF1, CLCN7, MIR212, RNF10, ZNF260, ENSG00000278982, ENSG00000279925, AC008608.2, MAPKAPK5, ENSG00000260352, FBXL2, TRIM7,
WDR53, WNT7B, RBL2, AC135048.2, ENSG00000250654, BICRA-AS2, NOB1, ENSG00000274430, LYPD6, NECAB3, ENSG00000270330, LINC01227, ECEL1, MIR770, BKGD, KNOP1, AC012508.1, MIR596, MBOAT7, CELF3, OXA1L-DT, SLC25A39, ZNF644, ENSG00000235501, AF279873.3,
TPI1, ACY3, ENSG00000246982, BTF3L4, SCN3B, ACTN4, RMRP, ANXA11, AL356488.2, FAT2, TXLNA, C5orf34, ALOX12P2, RPS6KB2, PLD5, NDUFA6, TTC36-AS1, RIOK1, CRYBG2, ABHD14A-ACY1, HLA-DQA1, SMG7-AS1, SPACA5, ECE1, ENTPD4,
TRIM33, RNU5F-8P, ENSG00000259215, SPINT1-AS1, ZCCHC12, UQCR11, TBX3, SERGEF, ST3GAL6, ZNF514, HSD11B2, ZFAND3, ENSG00000267191, CNPPD1, ZC3H10, TASOR, RNF216P1, SLC25A5-AS1, KLHL14, CAPRIN2, CFAP276, MFSD12, ENAH, AL133215.1, LINC03033,
MCUR1, FRMD4A, LMO1, RPL23AP11, ZNF232, DDX3X, GALNT8, JAGN1, POPDC1-AS1, CDH15, ACSL3, SGCA, AC034102.6, LINC02815, MTND5P10, SNX25, VANGL1, GDI2, WWP2, LOC105370024, KCTD18, CDHR5, GPRC5B, PBX3, STAG3L4,
ENSG00000283233, ZNF438, FMO5, CPNE4, YIPF3, PRTN3, LPAR1, MAP3K7, STX18-AS1, AC007952.6, CYB5D2, CFAP97, ENTPD7, SNTB1, ADRA2C, ATF7IP2, TEDC1, ENSG00000277782, DPP8, LCAT, ZNF219, MYZAP, RPL23AP79, ZNF610, KMT5B,
CFL2, KDM2B, CPAMD8, AKAP13, ZDHHC8BP, ENSG00000268889, AC007950.2, TNFSF12, DBN1, ZBTB44-DT, AL121796.1, TRIOBP, TPM3P9, EFCAB13, CHCHD1, BMP1, CLTCL1, ENSG00000273154, PIWIL4-AS1, ENSG00000226859, PUF60, UBXN11, LUZP6, DHTKD1, MIR3928,
DNAAF9, SEPTIN1, NAE1, MARS1, ICAM5, NCAM1-AS2, BCDIN3D-AS1, ENSG00000225194, UBQLN2, ENSG00000270249, CSNK1G2, NOP16, ENSG00000258611, SMARCD2, PARP6, HTATSF1, FHL1, FIRRM, TAF5, RPS8, SIAH2, PHKA1, PLEKHF2, ABHD14A, HMGCS1,
FBXO42, SLC45A3, SIX1, OGG1, KCNH8, FLJ38576, KLHL36, TPBGL, OASL, SAP30BP, LOC100420247, RNU7-105P, ENSG00000265916, PPM1A, AL928654.2, FBXL8, DRC9, UNC79, SYN2, SELENOK, SLC25A5, ENSG00000279073, ENSG00000124224, MIR150, TENT5C-DT,
ZNF571, SEZ6L2, TSPAN10, PPIEL, GPX5, NPAS1, AL445471.2, SNX22, ZNF710, FARP2, ENSG00000224467, ENSG00000171570, AC096536.2, IGHD6-19, AC100810.3, ENSG00000279865, PELI1, ENSG00000264772, CTU1, MED15, HNRNPH2, APOBEC3G, MIR4285, PODNL1, AC020891.1,
MORF4L1, SLC7A1, HPS5, ENSG00000267737, FAM76A, CHD9, TRIAP1, PAQR9, AC004771.3, TENT4A, ENSG00000141979, MTATP6P20, GNA14-AS1, PVT1, MFF, ENSG00000245958, GOT2, CYP51A1-AS1, CPLX2, AHNAK, PUS1, MARK3, NOX5, WDFY3-AS2, SESN3,
KAT2A, LACTB2, IQGAP3, BRD10, PEX11B, GDNF, CES2, SPINT1, COG4, BANK1, ARID5B, HAUS7, TP53TG5, LENG8-AS1, RNU6-312P, INPPL1, MAN1A1, AC064836.3, PAEP, PRPF38B, STX7, NAMPT-AS1, YIPF2, MRNIP-DT, SCRN3,
BBIP1, DCP1B, RAD1, ZC3H6, LOC102724135, UTP3, LRRIQ3, ANK2, TMEM145, LRIF1, LINC01779, FIBP, ENSG00000225727, PON2, SCAF1, AC254629.1, SEC22C, AC073046.1, HIPK1, AC111152.2, TAS1R3, CAND1, FLRT3, GMPR, OSBP2,
DMKN, ENSG00000225205, EOGT, PALM3, PRB2, SYN1, CCN5, FBXW9, ENSG00000223436, ENSG00000250344, PCMTD2, ALG5, RBBP6, CHRDL1, BCL10, ISY1, SLC35A5, HBA2, AL021707.8, RPL31P29, C1orf159, DRG2, TSC22D4, ENSG00000273062, NCK1,
ZNF585B, ENSG00000271938, AOX1, TCF21, STMP1, STAG3, PAIP2, MCF2L2, SYDE2, POM121, TFEB, ING2, GPR137, CREBRF, TPRG1, JMJD7-PLA2G4B, BEND3P2, MUTYH, DNAJC14, DAPK1, LTBP3, ISOC1, AC008667.3, CERCAM, ORC1,
KYAT1, ANKRD50, KCNH4, ENSG00000248015, PGM5P2, CNOT10, MIR708, SNF8, IPO13, MARS2, MOB3C, CA5B, ENSG00000272383, ENSG00000255045, SCMH1-DT, CAMKK2, SLCO5A1-AS1, INO80C, KLK13, ENSG00000196951, ZDHHC17, EYA1, TUSC3, TNNC2, IREB2,
HCFC2, RUSC1-AS1, ZNF420, PKD2, CMC2, PPP1R9A, ENSG00000243766, RBM33-DT, MIR3667HG, PAIP2B, AC118553.1, AC002310.2, PHF21A, FAM222A, PIEZO2, TTC41P, PROSER3, RPL37, SLC25A33, TTI2, RAB11FIP3, ZNF146, RPS6KA2, HLA-DMA, LMNTD2,
AKT1S1, HES4, NOP56, RN7SKP148, ZFAND3-DT, PRSS23, TSPAN9, SLC30A3, TRIP10, CDC20B, AMFR, RPRD2, FZD2, STAT6, PSMC2, ZNF3, LOC392266, PRPF8, SUSD6, TRPV3, MIR155HG, ZNF793, ALDH5A1, ENSG00000246250, ENSG00000215440,
SEC14L3, NOVA1, SUPT5H, POLR1E, MADD, POU4F1, C11orf24, ENSG00000237419, ACTN1, AC132872.2, NDFIP2, DCAF15, PTRHD1, ZNF667, ADAMTS1, ZNF251, IRS1, UNKL-AS1, ZNF17, KRT17, ZFP69, MN1, SMARCA2, CHD1L, POC5,
RAP1A, HOMEZ, LHFPL2, NDST1, SLC19A1, EGLN2, GSTM3, PDLIM3, SCN5A, NSMCE2, BHLHE23, SCN8A, GATD1, MLLT6, TOE1, MAP2K7, NKX2-1, MOCS2-DT, FIP1L1, APC2, GATC, ANKRD13C, USP27X, PADI2, CENPW,
LINC01145, AP000808.1, PAK5, PEX13, TCTN3, CYLD, NAB2, AC009269.5, SLC35B2, MTFR1L, AC018653.1, ENSG00000233871, AC015819.1, LINC02273, IMP3, PDE1B, AC093904.4, ENSG00000131885, MPND, BAALC, RGS14, ICE2, ENSG00000279181, ENSG00000279067, ENSG00000259347,
TP73, GABARAP, NAT9, STKLD1, PNKD, TBL1XR1, ANAPC5, FAM171A2, FCRLB, RTN4RL1-AS1, PCNAP4, WDR13, ENSG00000235280, MYO1B, NPW, ENSG00000245552, ENSG00000267676, KLK10, ENSG00000249240, ENSG00000234509, APTR, TPST1, MIR4323, SRSF5, SLCO2A1,
POLR2B, NBPF12, H2BC26, SH3BP5, FSTL4, FAM21EP, CUEDC1, TNS2, XRCC1, ZNF318, SELENOH, PLCXD2, SLC6A6, NKD1, TADA3, ZNF8, TTC21A, MGRN1, APLP1, BTBD17, RNF187, SEC14L1, RAB3D, AC104564.4, BZW2,
ACVR1, PRP4K, STT3A-AS1, MTF1, AL158835.2, POR, ENSG00000247199, CLEC3B, MYOF, AC120498.9, ENSG00000228918, GNG4, AC026191.1, KAT6B, ETNK2, CCNB1, UTP6, MED22, ENSG00000273269, FYN, CIAO2B, KRTAP10-10, ZNF526, STIP1, PPP6R2,
DLG3, MIR4262, TMEM234, PTGS2, ENSG00000228015, UNC13B, QTGAL, LRRC8C, DNAH2, ZNF451, TMEM252, WDFY2, PLXNA4, CXADR, LINC01770, REPS2, USP34, FOXL1, TSPAN15, SVBP, TNNT2, AC069213.1, ZNF223, NPEPPSP1, SWT1,
UPF1, XPC, GTF2F1, NSD2, SLC12A5, MINK1, ENSG00000282840, UNC93B1, KCNV1, ZNF169, MTREX, ZNF566, ELSPBP1, ENSG00000258384, TUNAR, SEMA3A, WDR35-DT, TVP23C-CDRT4, LMF2, JAG2, SLC9A8, HLCS, SOX6, AVPR1B-DT, DGLUCY,
RCBTB1, AP003680.1, ENSG00000234457, THOC2, SS18L1, BRMS1L, PEBP4-AS1, CREB3L4, MIR4522, DKC1, ENSG00000215483, NARS2, ACTL6B, MRPS6, LINC00957, MIGA1, TFE3, G6PD, SLC46A1, SNX21, SINHCAF, TNS3, SRSF4, ENSG00000267952, SLC38A1,
CLDND1, PRPF4, RCC2, ENSG00000256407, CUL1, ENSG00000247735, EZH2, TMEM39B, GTF2E2, LEF1-AS1, ABI1, ARL5B, DONSON, NDUFV2, OPRD1, CHSY1, PDZD2, NHSL1, ZC3H4, SLC33A1, SLC25A28, PLPPR5, ST3GAL5, FEZF1-AS1, RPL21P92,
R3HDM2, DNMT1, TCF4, ABR, ENSG00000259786, GNPTG, KLHDC8B, DDX31, MAP1B, PUSL1, TRMT13, CSNK1A1, TMEM144, UBE3C, RFPL2, PTMA, C3AR1, PFAS, SETMAR, SEMA3B, RECQL4, PDCD11, HSPB7, DPP4, C2CD2L,
PAPLN, PPP1R14A, DVL3, SYNGR1, MPHOSPH8, TMEM95, SEC24D, STXBP1, AL355994.3, RABEP1, NGLY1, SNX12, CPT1C, FBXO17, AL133343.1, VASH1, ARFGAP1, EFCAB6-DT, ENSG00000240050, FNIP1, ZKSCAN3, MED9, UBE2M, TUBB4B, AC025262.1,
NECAP1, LINC02454, SLCO5A1, RGS17, KCNJ11, CRY1, NDUFAF7, HSDL2, VGLL4, ENSG00000237126, LRTM2, SYT2, CACNB3, GFI1B, SPIN1, FAM124A, GUF1, RASAL1, BIN2, YWHAB, AC022001.2, MIR4710, AC090844.2, RN7SKP94, TIGAR,
SNCAIP, KLHL8, LOXHD1, SMCR8, ABCC5, CRNKL1, CD63, ENSG00000258101, TTC9-DT, PLAT, LOC730098, CAMTA1, PJVK, PTPN18, CCSER2, RTF2, HLX, SETD4, PIK3IP1, MTRF1, ENTR1, AC137834.2, AC022447.2, PDK4, HECA,
ZNF717, TEPSIN, PPP1R15B, MBD6, SNX17, D2HGDH, AL162391.1, LSM7, AC022364.1, VPS52, ID4, ENSG00000272663, AL391834.1, SNHG4, SRC, TMED9, SEPTIN7P2, RALY, INO80, ECI1, ADGRL1-AS1, L3MBTL2, SBF2-AS1, ADGRF4, ENSG00000261071,
THSD7A, NYAP1, ENSG00000183674, LOC124901355, PHC3, MT2A, TICAM2, AJUBA, SMARCAD1, AKR1B1, MEF2A, EXD3, SH3TC1, ENSG00000233565, CRAT, AC243830.2, GBA1LP, CCDC22, LBH, IFT54, AL121970.1, ENSG00000271109, ANKRD18B, CLEC16A, AC022098.2,
ACTR10, CETN2, ENSG00000231802, LINC01013, AP2A1, VPS4B, NTNG1, ENSG00000279140, CENPT, DRC11L, SUGT1P1, CELF4, AC023830.3, ENSG00000274760, AC010980.1, MTRFR, DTNBP1, TMED1, USP4, ENSG00000259863, CIZ1, GRIN2A, RNF215, ENSG00000273472, MAP2K4P1,
EDEM3, UROS, CFAP298, PFDN4, MIR142HG, DCUN1D2, PLPP3, AC020922.4, LHX2, UCHL5, NUP43, ENSG00000260519, RORA-AS1, ENSG00000279119, NPHP4, PLD4, ENSG00000253477, DBF4, FBXO16, ENTPD2, CLK1, AK2, MFSD8, AKAP1-DT, TESK2,
CKAP4, BRAF, FOXP2, ENSG00000281641, REV1, LOC107984643, ZCCHC4, MAP3K6, ACADM, SLC15A3, GALNT12, NIPSNAP1, SLC16A7, DENND2B, NUS1, TP53I3, FRG1-DT, AL449423.1, COL7A1, SPTY2D1, AMMECR1, PLXND1, GPER1, LOC100287290, FBXO7,
CFAP53, HCG15, COL21A1, DLG5, POU3F2, CA8, OPN3, SLK, TUBD1, SPOCK3, FBXL9P, KCNQ1OT1, PIK3CD-AS2, SMG6, ENSG00000240063, MIR1302-3, UBA3, SLC6A19, TMEM238, IL5RA, STXBP4, ENSG00000259275, ZNF805, AFF4, GDAP1,
EPB41L3, AL157813.1, TSPAN11, PXK, ENSG00000248275, C17orf58, BICRA, CAPZA2, SPPL3, ENSG00000272145, PPIH, XPO7, PPCS, MEIS3, ZNF649-AS1, LINC01303, ZSCAN16-AS1, MAN1C1, SFI1, TMEM266, CREB3L2, ANTXR1, CDKN2B, VWA3B, RPS20P29,
AK4, GPR63, ZNF8-DT, ZFP69B, ZNF414, NDUFA12, THOP1, LGALS7, GNA13, GCNT4, SSR3, PTPRD-AS1, C8orf33, PSRC1, AC010487.3, BHLHA15, ZNF182, GDPD2, RDH5, MIR4681, NKAIN1, ENSG00000225506, USP43, TMCC1, GPC1-AS1,
PNLIPRP2, AC007014.1, CKMT2-AS1, ANKRA2, SMG7, DTX2, ANPEP, MIR4258, NOTCH2, B3GNT3, RN7SL254P, OGFOD2, E2F3, POU2F2, ANKRD10, GRPEL2, GPRIN3, GSTA2, B3GALT6, HEXD, PYGB, LINC01126, SMC4, EIF4E, HOXC6,
LRP8, KMT2D, PDLIM1, NHP2, BOLA3, ENSG00000267278, CACNB1, MRPS31P5, KIAA0319L, ADAMTS10, CASC2, N4BP2L1, DOK4, MFSD11, TTC16, MTARC1, SUPT20H, MIR6753, L2HGDH, DRC1, ENSG00000235813, PCYT2, AKIP1, ENSG00000261416, SCUBE1-AS1,
APRT, ARHGEF1, ENSG00000274915, TMEM258, ZXDC, NENF, TSC1, IRF2, ZNF565, PTPN12, EXD1, LOC124900193, ABCB6, ENSG00000225264, ADAP1, COL1A1, DAGLA, LINC01109, SKAP2, ANKRD23, RPS28, FARSB, LOC105274304, CFAP61, ST8SIA1,
IL4R, AL357033.3, ENSG00000279393, TSSK3, TMED5, ENSG00000258615, SPHK1, FGD6, SARDH, DDX11, EFTUD2, UBXN2B, RPL10, TBL2, TENT5C, SMPD3, SLC25A32, TARBP1, OTUD4, ENSG00000257433, EIF5, PIM1, HSPG2, AZU1P1, CCDC74A,
EMBP1, TAF13, ZNF48, AP003119.1, ZCWPW2, P4HB, F5, PNPLA6, TMC4, EFHB, EPHA10, MTNAP1P1, BBX, CDC42SE1, ENSG00000227959, RECQL5, TRIM67-AS1, SPSB4, JRK, AL162258.2, ENSG00000254348, ARHGAP6, TSN, PAG1, NAMPT,
SVIL, FTO, GCFC2, ZNF410, MIR193BHG, USP3, ESPL1, RNU6-487P, CYSTM1, PIAS1, DHFR, ERN1, PIGH, DR1, ZFTRAF1, ACBD7, GNAQ, YTHDF1, PSMC3, MIR130AHG, AL592494.2, STX11, PCM1, TMEM116, LGALS8,
TLE3, ATP6V0A2, ILF2, BEAN1, FABP3, AOAH, AC005786.2, GRIN1, ZNF511, OBSL1, PMS1, PRADC1, CD101-AS1, ENSG00000228667, ENSG00000230955, AP000911.1, SAP18, TSNAX, C10orf67, GPRASP2, G3BP2, RGS9, WHR1, GRM4, FAM178B,
PRCP, RTKN2, ENSG00000225511, DNAJC18, EPHB1, MAFK, RELL2, ENSG00000255139, MSRB1, AC005696.1, MSL1, ZFP36L1, ENSG00000278144, SDHC, RBM47, ABHD2, BSDC1, MITD1, LINC00467, PBX1, RPS6KA3, HAS2-AS1, TPD52L1, LRRC8B, BASP1,
TMEM163, AL445248.1, MKNK1, ENSG00000235924, NUP133, TMEM208, BNIP2, DAGLB, IQCC, CDSN, GJB4, A2ML1, PDLIM7, ARFGEF2, PSMD12, BCAP31, LINC02261, TMEM120A, MAP3K10, NIBAN2, ATP9A, REC8, FAM219B, ENSG00000227589, SMIM12,
AC010223.1, CTNNBIP1, ZNF239, EFNB3, BAG3, NKTR, CCDC124, HRH3, URB2, PDCD1, AMBRA1, TMED4, TRAM2, ZNF839, HS6ST1, ENSG00000231160, ENSG00000272384, FRMD4B, ALKBH6, UBE2K, FAM220A, TRMT1L, OXR1, ENSG00000272916, CD101,
TPPP3, PARP10, DHX35, INMT, AL355803.1, NDUFAF5, QSER1, BLOC1S2, AC023347.1, VPS26B, SNAPC5, GCNT1, GPS2, LINC02356, ZNF582, DPH6, CD9, CDHR2, ZMAT1, ENSG00000182257, PIGP, DDX23, PRDM12, COMMD4, AC121761.2,
PCDHGC3, FDX1, AC007029.1, MTFR2, ENSG00000273084, ATP5IF1, CENPQ, SMAD7, COASY, CDKN2C, ENSG00000248925, YARS2, KGD4, ATP5F1C, DRAP1, LOC105370969, CMAHP, ANKRD9, VPS41, ABLIM1, NRP1, ADGRG1, MSLNL, PLEKHA6, ZNF280B,
SDHAF3, TGILR, LOC105372430, DYNC2I1, INO80B, LRRC59, EN2-DT, CALR, RAP1B, TTC14, IQCK, ENSG00000248216, OBI1, APBB2, SOX9-AS1, PDE2A, DCAF13, ZNF829, LOC124900329, TRABD-AS1, CACHD1, NINJ2-AS1, ILDR2, LINC01254, NRN1,
SYNPO2, TUB, ENSG00000248092, ENSG00000223653, CEACAM16-AS1, LINC01012, SOX2-OT, AC243571.2, ENSG00000250986, RAB9A, COMMD6, TMC2, PSME3, AHCYL2, LRFN4, PTGES3, TDRKH, GLCE, RAB7B, LAMB3, DRC10, PCGF2, SCAMP1, TBC1D5, FAM237B,
C9orf152, MRTO4, LOC101927143, ENSG00000234789, NFE2L3, ZNF276, NR1D2, NLK, NCAPH, ALDH1A1, RAB3IP-DT, SLC35E3, SUPT7L, RPL7, ZFYVE19, TBC1D10B, ZFP90, AKAP8, MIR3190, GOLGB1, SLC37A3, RBM7, PDPR, RRAD, INAFM2,
ZNF232-AS1, CDC14A, DAP, CNDP2, ENSG00000176222, GLYR1, ING3, SMYD5, ITGAX, FAM120B, TMEM198B, SMG1P3, ZBTB7C, NAIF1, TRNT1, BCL7A, ODAD1, BCAN-AS2, DNAJC28, CNIH3-AS2, REPIN1, IQSEC3, TMEM269, TXN, ENSG00000232559,
RAB3A, LOC124900414, BLCAP, LINC00680, SYT8, TNK2, VPS51, NOLC1, VAV2, ETV1, MOSPD2, NXF1, TLCD2, SIRT7, TMEM250, ENSG00000268133, RELB, GGH, TTLL13, ENSG00000253669, MIS12, AL645941.1, HPGD, ANKHD1-EIF4EBP3, TRPC3,
TMEM51, TEF, INTS13, ALDH16A1, ENSG00000272523, PPIL3, SLC8B1, TBX18, ENSG00000279601, NBPF25P, CAPN10-DT, CCDC183, CST3, SLC35B1, AMPD2, SPP1, ENSG00000261459, PTAR1, PRPF38A, FSD1L, CEP20, BEND5, LINC01116, NSUN3, SHQ1,
KLF16, ULK3, DEAF1, CLDN3, KDM7A-DT, CCT6B, KDM4B, FAM76B, NMT1, GALNTL5, NXT1, ENSG00000124593, MOV10, ENSG00000280607, AK6, LOC101928994, ENSG00000214347, BRIP1, PTPRH, AMN1-AS1, GSDMA, ZNF891, ENSG00000272617, ZNF517, ZNF84-DT,
GPR108, ENSG00000268157, SDC4, RBM11, KCNH3, AC025259.1, PAQR9-AS1, TMEM277P, FDFT1, GSG1L, CARMIL2, ENSG00000257489, MC5R, BAZ2B, GGT1, KLHDC2, DHFR2, CAMTA2, TUBA1C, SPEF2, KCNS3, SLC39A5, CASP9, PTGES2, DCAF11,
GAPDH, AC004528.1, NMRK2, TIMP3, AC008572.1, ZFP1, CAPZB, LRRC75B, EEF2, CCN4, UGCG, ENSG00000227540, ARHGEF11, ZNHIT6, PCBP4, DAP3, ENSG00000217746, LSM8, HTD2, TMEM253, IKZF2, IDUA, SANBR, ARHGAP27, KRTAP10-2,
NRIP1, ENSG00000267375, ENSG00000272524, SMIM7, AC027277.2, ENSG00000266969, BMI1, NECAB1, IGF2BP3, FAM151B-DT, ENSG00000225760, MSH3, KLHDC9, DNM2, LBX2-AS1, GARRE1, ATR, SLC25A18, CYP1B1, SEMA4B, FSCN1, RAB6B, CSTF3-DT, TRIM56, TSHZ3,
IKBKG, ENSG00000214289, SNTA1, MYBL1, GTF2B, ENSG00000223475, LINC01271, EML6, GAS2L3, KCTD15, MCRS1, AC239799.1, KCTD16, MIR4521, MATR3, RNF130, GJB3, VDAC1, RAD21L1, NRBP2, NONO, AL096828.1, BBS4, CD200, LMNA,
NFRKB, CLPB, CHKB, YDJC, ARL6IP4, EEIG2, PFKFB2, HNRNPUL1, C15orf61, DHCR24, CPSF6, ZNF750, ARHGEF39, GCN1, ENGASE, MAX, KIF2C, SAMM50, ENSG00000254879, NCOA2, FAIM2, LIME1, FGF5, GPR132, WDR47,
RC3H2, AL161785.2, AC100791.1, CGN, ZBTB48, PPP1R2, CSNK1E, PTGER2, BECN1, RSBN1, GRIFIN, NRG2, SPTSSA, TIAM2, LRRC7, SCRT2, FAM81A, IGHMBP2, PNKP, COL4A2, CDYL2, SLC35H1, ENSG00000253698, PDXDC2P-NPIPB14P, PPP2CA,
NFIB, RNF222, NDST2, METTL5, ENSG00000283619, SUSD4, SEPTIN9, AC010997.3, LINC02730, MNT, CEBPB-AS1, TRIM41, PURB, RRP8, TYRO3, PPP1CB, TNFRSF10D, LOC107985433, AP000769.2, TAOK2, ENSG00000273217, CERK, THUMPD3, FBXO32, INSIG2,
ENSG00000283352, ADGRB1, CHRFAM7A, SPATA20, CPEB1, UTRN, PURA, ZNF383, PPT2-EGFL8, HMGCR, DYRK3-AS1, LRWD1, CACNA1D, TRAPPC14, SLC7A2, FLVCR2, ZNF426-DT, MARVELD1, RAB9B, KIF21B, TESMIN, ANP32B, FAM13A, ICAM3, ENSG00000244036,
JAKMIP1-DT, C1QL2, PPP1R35, PTBP3, MANEAL, LNP1, LYNX1, GNS, ENSG00000256237, ENSG00000283224, SOWAHD, FEN1, ASPG, FASTKD4, IL17RA, FAAP24, LOC112268270, LINC01431, ADCY4, SOWAHA, QTMAN-AS1, LMBRD2, AC079313.2, COL4A4, CCDC97,
YIPF5, PPP4R2, PARP2, CHRAC1, NOMO1, MUC12-AS1, H1-9P, RAB1B, SNRNP40, ITGB3BP, MICU1, GSDME, ERAP1, TBC1D16, AC027682.3, TMPO-AS1, ZFYVE28, PLA2G4B, NCOR2, MIR6127, GALT, SIX3-AS1, SAAL1, MAT2B, LTN1,
HRH2, ENO2, MCM7, DKKL1, DCHS1, RMDN2, AC068790.4, COL6A1, SLC16A2, NT5DC2, ALKBH5, FAM168B, TXNDC12, RBKS, ENSG00000250900, EPB41L4A, PYROXD1, DENR, ATG3, ANKS1B, SSR4P1, UTP4, ATP1A1-AS1, LOC101927793, ENSG00000270866,
CAPN8, ANGPTL6, TWF2-DT, FAM187A, FGF10, MYCBP2, EMX2OS, GON7, GJD2, AC105020.6, SCIN, ARHGAP26, AC099343.2, HAUS5-DT, CNN3, ZFP62, ASPSCR1, WNT10A, ENSG00000196295, MCF2L2P1, PHLDB1, CFAP36, ENSG00000253133, RDH13, SERP1,
GLE1, GBX2, ENSG00000235159, ENSG00000231793, RPS6, ENSG00000242073, ENSG00000276805, FASTKD1, CDRT8, ANKRD42-DT, CSPG5, ENSG00000273004, COL27A1, PAX2, CTSB, PRPF40B, ZNF250, MRPL30, CLK3, EFEMP1, SMIM22, DNAJC24, TXNRD2, ENSG00000255663, UBXN1,
CCNO-DT, RPS6KA1, AL133551.1, INF2, ERO1B, ZSCAN5A, LOC101927093, ENSG00000272556, ENSG00000246323, CMIP, CRELD1, PARVG, RTBDN, ATP5MF, ENSG00000279423, TIMP2, CA12, TENT5B, ENSG00000260404, PCDH12, SYNGR2, MIR4733, EP400, TCEA2, ZNF652,
NHERF2, SAV1, LPIN2, ENSG00000280222, ACTL6A, TMEM221, EPRS1, ARHGEF2-AS1, TP53, ADGRL3, EIF4A1, COQ5, ENSG00000260173, AC003035.2, SUSD3, RN7SL1, ZNF652-AS1, ENSG00000272162, KIAA0753, SLC35E1, RAB30, ZNF836, FREM1, AC005520.5, CLPS,
ENSG00000242759, RO60, SEH1L, PLPP6, PLCG1-AS1, PTEN, TMPRSS9, NUBP1, BRSK1, CLP1, PTPRS, DENND1B, ZSWIM5, USP27X-DT, ENSG00000234688, ITGB5, PPP2R2B, LOC105374796, PEX5, ENSG00000267280, PRXL2C, AC011389.2, EGFLAM, NIPBL, ENSG00000264589,
CYB561A3, ENSG00000268279, UBAP2, APOC4, PRICKLE3, TECPR2, DAZAP1, FOXE3, FKRP, HMMR, AC242426.2, KIF3C, RPL34-DT, PPP1R37, TIMM21, SCAMP1-AS1, METTL26, ENSG00000178882, NUP107, ENSG00000105793, CELSR3, TCF7L2, UBQLN1-AS1, SLC9A3-OT1, SLC39A11,
PACRG, KRABD4, TXNL1, DDX6, HGS, ENSG00000264914, CHRNA9, ITGB1-DT, LRRC75A, FBXW2, SLCO3A1, SNORD26, TMEFF2, AC055811.1, CDK18, ENSG00000256007, SLC60A1, TOX2, KALRN, ENSG00000238266, CSTF3, ENSG00000197182, HDAC2, PRKRIP1, HPSE,
ENSG00000283220, EXOC7, DIRAS2, TXNL4A, GTF2F2, TANGO2, CPEB2-DT, ENSG00000237978, ZNF215, CDC42BPB, CMKLR1, PLK4, HBP1, HOOK2, RMP24, TMEM92, GPR50-AS1, CACNA2D4, LGALS3, AL137060.3, RWDD4, NFE2, ENSG00000280194, FANCB, ZKSCAN2-DT,
COL26A1, SFR1, TAB2, TAF8, AP000347.2, MIR3663, ACAA1, SETDB1, AC147067.1, ENSG00000225138, ENSG00000279610, PIN1-DT, FGD5-AS1, RAB3IP, CDH22, OXSM, EXOSC5, SSR1, CFAP20DC, AC013565.3, LRRC26, SCN9A, ENSG00000249330, PHAF1, MEMO1,
ANXA3, VWA1, TLN2, SLC12A5-AS1, RIPPLY2, HSPA14, TMEM123, ENTREP2, PIAS4, EPCAM, SERTAD2, PALS2, ACAD11, ENSG00000232504, MICOS10, INHA, SVOP, MRPL41, MRPS30-DT, ERCC3, COQ7, EPN3, ENSG00000229259, COL13A1, AC007389.5,
SHROOM1, ZEB2-AS1, FASTKD3, SPAG4, VEZF1, ADTRP, ENSG00000223745, ENSG00000231585, GDF15, ERCC6L2-AS1, TMEM138, HOXB6, COLEC12, ZC2HC1C, KLHL42, MIR3165, VTN, WNT10B, ORC4, MARVELD3, RDH11, CASC11, OSBP, ENSG00000256902, ARK2N,
AMMECR1L, PRICKLE2, BRI3, UCKL1, ERCC5, STK25, CRLF1, PIAS2, PRR15, CFAP221, PLIN3, NEUROD1, PGP, FYTTD1, LRRC4B, ZNF593, ENSG00000249669, FCHSD2, AGK-DT, DCUN1D3, NRBF2, ABCG1, ABCB9, KMT2A, ECSIT,
ME1, CLTB, FGD1, RTN4, VILL, TTLL1, YEATS2, AC012615.4, IGFBP3, PRKAR2A-AS1, SYT12, ENSG00000224614, SLIT2, TIMM8B, RBBP9, CHN2, EIF2AP3, C10orf95-AS1, C6orf141, CFAP119, NPTN, AC016257.1, DRC4, RPS16, AGO2,
ENSG00000265257, PIK3CA, POLE, ENSG00000226853, CYP24A1, QTMAN, ZMYM6, CHD3, ENSG00000279752, CLUH, AC087289.2, SRGAP1, TINAGL1, EPS8L1, RETREG3, LINC02843, AC127002.2, NKAIN4, ATP6V1E1, CHURC1, SERPINE1, AC005840.2, GPR173, ASH1L, IFT140,
MPP1, MAD2L2, SYT5, CAV2
